# lipoic acid binding

Organism: Aspergillus nidulans FGSC A4
Source: Gene Ontology annotations
Aspect: molecular function
Evidence codes: IEA electronic annotation

Binding to lipoic acid, 1,2-dithiolane-3-pentanoic acid.

Genes annotated directly (1):
- ANIA_01074 (glycine decarboxylase subunit H): enables, IEA

Identifier: GO:0031405
Parent terms: is a fatty acid binding; is a heterocyclic compound binding; is a sulfur compound binding
